Organism: Homo sapiens
Source: Harmonizome dataset DepMap CRISPR Gene Dependency
Set type: cell line
Association: gene-cell line associations by sensitivity of cell line to gene knockdown
Measurement: relative cell proliferation

Genes (1449):
SIAH2, SLC25A11, RNF32, OPN5, TMEM176A, RGS18, HACL1, PTGS2, PROX1, GPR37, DNAJC1, SCAMP5, GALNT14, COLEC12, SMYD2, AGT, FAM135B, SPAG6, CNTNAP2, SPATA19, SLC38A8, LRRC52, MSX1, BCL2A1, PRAG1,
ASTN2, RORB, SIPA1L2, ILDR2, ETS2, FSCN3, NPFFR1, TNFSF4, NME8, DUSP5, TRPC5, SATB2, TAS2R38, RTL4, PTH2R, DENND3, DENND2A, SIAH1, CCR5, LPGAT1, TG, OPRM1, ADAMTS15, EPYC, SFRP2,
NAXD, CASZ1, CCR6, RIPK2, MRNIP, SERINC1, MPC2, ADAMTS16, KRTAP19-8, PTX4, OSTN, GASK1B, CELF2, BOD1, RPS6KC1, ZNF133, GALNT2, R3HDM1, MYBPC1, TRPV6, TRIM32, PIK3C2B, C8orf74, CCRL2, FGL2,
RAP2C, FSD1, FUCA2, CHRNA7, FAH, FRMD6, NRK, ZIC5, TMEM9B, GDAP1, AKR1A1, HAVCR2, ZNF33B, PLPP3, INKA1, GRID2, GABRA1, C6orf141, NHS, SELP, ESRRG, TLCD5, LAMC2, COL13A1, SEPTIN8,
DNAH10, TATDN3, RCBTB1, ADH1B, CCL1, TOR3A, AVPR1B, CPEB4, CDC25C, SORCS1, ADAMTS18, RPS6KL1, GLT6D1, ZNF280B, TLR3, EMC10, CCDC182, RTKN2, OR13H1, WASF3, ACOT13, PVRIG, MCCC2, CIB2, FRMPD2,
DKK1, SLC7A13, RTL1, THAP6, MMAA, VASH2, MTNR1A, MCU, ZNF695, MUSK, COTL1, SPARC, ETV3, CBR4, SEMA5B, DTD1, GNPDA1, TMEM254, HPX, CCDC167, C2CD2L, SIGLEC6, MID2, ASCL5, VIPR1,
ATP6V0A4, PRDM14, TEKT5, LRATD1, PROCR, GABRP, NRP1, TRAF1, TNNI2, GPA33, GREB1, LAIR2, CTLA4, ZZEF1, NRP2, MMP19, HSD11B2, GP6, BTG2, KIF3C, OR2M5, LHFPL6, TREX2, TCF4, BPNT2,
SLC25A14, DDIT4, POU6F2, ZNF746, NENF, CALML5, IFT43, HLCS, CDCA7L, SLC60A1, GJA5, GPRIN2, LYPLAL1, AGXT, HEY2, CLPTM1L, SLC9B2, RAVER2, ARHGEF28, PITX3, SRSF5, NRXN3, TSPAN5, DOK7, PIR,
CD68, MYT1, LGR5, KCNH1, HS6ST2, NSMAF, CAPN9, CRYGC, RNASE13, ATCAY, TCF7, SLC24A5, CA2, IFT57, TOX, CCDC71, MTFR1L, PNLIPRP1, SPSB3, LUZP1, CTIF, S100Z, SYT11, ITGA4, COBL,
FCGR2B, FBXW7, MAF, RET, GGCT, PDE8B, TRPA1, CRB1, STOML1, CFAP70, TRPM8, LDB2, POFUT3, CELF5, UBE2D1, UGT8, CRHR2, DTHD1, STEAP1B, SLC15A4, CISD3, OR10T2, GJC3, PHF1, SNX10,
PKIA, BHLHE41, AGRN, GPR148, SCN10A, RUNX1, ACADS, MAGED1, HPS1, FGFBP1, KCTD1, JMY, LAMB1, GLB1L3, SLC16A9, PAK3, MIDN, POGLUT1, OR8B12, ADO, SPATA24, RTP3, C8B, PHF21A, STYK1,
SLC36A3, LIMK1, PBDC1, FAM76B, FLG2, CDK5, RAB11FIP3, SLC35E4, RNF215, KDM4B, C1QTNF7, AKIP1, ADAMTS14, ANKS6, WSCD2, BHMT2, TMEM18, UNC5D, HYCC2, LETM2, AIG1, BICRA, PICK1, COMTD1, KANK2,
ZMYM2, PRSS55, SPOCD1, ERRFI1, TSPAN14, LUZP4, PLD5, SNPH, BAIAP3, CPA5, CDC42EP5, TMPRSS13, RABEPK, CDK17, NLN, UBE2E3, SGPL1, AQP10, ALOXE3, ZNF655, CLCN7, KIR3DL1, USP29, ZNF524, STMN4,
CNTN2, MS4A5, OCSTAMP, CRYGA, GASK1A, SLC22A7, EIF5A2, SNAP91, ADCYAP1R1, PACC1, SEL1L3, C10orf90, RETREG2, GBGT1, OPN4, IL22RA2, CPA1, PTPRZ1, PCIF1, ADPGK, MEAK7, METRNL, ZNF579, SPATA2, NAV2,
MLLT10, ATP2B4, CTSK, CLCF1, ZNF384, ZG16B, TMEM97, SCN2B, POLM, FBXW12, SERPINA7, SUMO3, GABRB1, BEAN1, CMTM5, PRXL2C, ANXA11, XTBD1, BAIAP2L1, CAMK2G, BBS9, OR56B1, NR1D2, TMEM140, CEP72,
NID2, SLC30A5, CLDN14, LAPTM4B, IFT70A, TRMT1L, CIMIP6, SLC1A7, HYDIN, PHYKPL, RPGR, SRI, PCSK2, SLC25A34, CC2D2A, RELL2, RIT1, SPIN3, PPP1R3B, CDSN, ARF5, LCT, IQCH, TMPRSS7, GPX2,
BAIAP2L2, LAG3, DPYSL4, CNN1, TNFRSF10D, ZMYM5, UBXN10, CBR3, KRT32, ZFP92, ADSS1, FCN2, MKS1, RUSC1, EGFL8, ALDOB, ALDH1L1, TXNDC2, ASZ1, PILRA, VRK3, TRHR, SPRY4, DLGAP4, IL17RC,
PCDHB4, GPR68, TFF3, RSPO4, FATE1, FBP1, IFRD2, NBPF3, CSF2, SAMD8, PLAU, PPP1R16A, ACTL7A, RBM34, ANXA8L1, QPCT, LRRC10B, PRSS35, CABLES1, ISOC2, DRD1, STK26, DHRS3, IL6R, CSTF2T,
S100A16, ZNF449, ZNF185, GATD3, F13B, PDIA4, GPR153, BMP7, ZNF503, CIMAP2, ARHGAP36, KLK10, KRTAP13-2, RORA, PGM2, NT5E, NFKB2, SMPD2, C9orf50, STK38L, GYPE, ADORA2B, CCDC13, TMEM63A, LRIT3,
EFHC2, RNF128, TRABD2B, LIPN, MASP2, CCL20, TSHZ3, PHC1, ZNF324, CST6, NSG2, B4GALT3, GPM6B, LIMS2, NIT1, FAM24A, APBB3, DESI1, SPATA25, BRAF, SLC20A2, SPIN1, STBD1, GARIN3, NIPAL2,
MBD3, MEIS1, CTBS, APPL1, SLC17A4, SLC13A3, USP30, MLXIPL, UBE2K, MACROH2A1, SGSM1, MMP26, LDLRAD2, DRC8, ZDHHC2, GABRA5, KRTAP15-1, OASL, MAGEC2, ATP9B, OAZ1, TIGD2, PRR5L, TOR1AIP2, STT3B,
SFTPA2, CD38, KLC4, GSTA4, TMEM176B, KIF12, BEND2, TCF20, TMLHE, SCTR, PLAAT2, RAB8B, NCKIPSD, PLBD1, DNAAF2, TSNARE1, KRT4, GCC2, ETV4, PRKAR2A, TBX3, RTL5, WNT5A, GBA1, RCAN2,
SYT1, CXCL14, DNAH7, HCN1, AOC3, HES4, H4C4, PADI1, PLXNA1, NCLN, FZD9, LRRC75A, DLX6, SIGLEC9, CLDN16, LRRC45, ARHGAP39, ARK2C, TAOK2, WDR13, FAM219A, MOXD1, RAB19, RNF44, HRH2,
HHIPL2, SQOR, COL6A3, FRMD1, BCAS3, RPE65, PLIN2, TMEM263, CDX4, BMF, SERPINA9, POF1B, RPS6KA1, STRC, MYO7B, CALD1, SLC29A3, SLC1A2, SLC44A1, OFD1, GXYLT1, ATP5IF1, NRIP3, SH3BP5L, MMUT,
PGM1, RCAN1, PSMB10, ZNF397, ARHGEF16, DIP2B, GYPA, RGS2, TPH2, FHL1, BTNL8, TGFA, PEX5L, C5orf15, ETFA, ECE1, TNNI3, PSCA, TSHR, PHYHIPL, DEFB132, HNRNPA0, SMUG1, C16orf54, LRRC3B,
SLC1A5, SFTPD, HOXA1, FHIP1A, MGAT5, MARCHF10, TRIM31, BTN2A2, CLYBL, PKNOX2, FGD5, ZNF35, ALDH1A1, TSPAN1, PGBD1, HHATL, GGH, ANTXRL, NCOA6, VPS26B, ELL3, CLDN6, AK7, FBXO36, ARC,
HES3, ADRA2C, ARHGEF40, LRRC18, KEL, RNF6, KANK1, DDI2, BCL2L2, CDK5RAP2, CHPF, DLX2, KLHDC3, SH2D7, CBY3, CARD19, LTBP2, TOGARAM2, SSX1, UHRF2, CHST10, DSTYK, IFT172, SIM2, SMIM1,
CDH7, PIN1, IL13RA2, LTAP1, FREM1, DNAH5, CPPED1, MTARC1, TEX15, FAM131A, PWWP2B, C1orf105, FBXO42, C1orf74, SOX13, BDH2, LBH, EPHX2, ATP1A3, NAPRT, PGCKA1, FAM124B, SNX22, TBC1D22A, LAMC3,
PDHA1, WFDC3, ST8SIA2, LILRA1, STC1, PTPRM, P2RY14, SLC1A6, MFAP4, SSTR2, P3H1, DNAH1, GRXCR2, HSPB9, KLRG1, CTNNB1, KHK, NR1I2, PDE1A, ADCK2, MYOZ1, ASB7, TRANK1, KIF7, CD244,
ELOVL6, CYLD, DTD2, GDE1, SLC14A1, OR2T2, ADGRG2, ZNF283, SH2B1, SIGLEC8, FAHD2A, UNC5B, SMPDL3B, HTR1B, SMIM29, XK, ZSCAN31, LONRF1, HLA-DQA2, PRRX1, IGF1, CFAP61, FBN3, OSGIN1, CDH26,
SGCZ, ABHD5, PGBD2, FLVCR1, KCTD15, ALDH3A2, HRH4, RS1, GNB5, SPRY2, HPSE, SERTAD4, TOP6BL, POFUT4, SETD1B, ADAMTS10, GPBAR1, LECT2, DPP9, ZNF700, SETX, SVIP, GCNT1, LHX4, IL17C,
SMIM18, GRM4, TANC2, ALOX5, KLHDC10, PGLYRP2, LRP10, SYTL5, SLC22A2, ANXA7, TRPM2, ST3GAL1, DEFA6, PLSCR2, OIT3, THAP3, DAW1, SPATA7, IQCF5, ITM2C, TAS2R3, FGF6, DUSP10, CDCA7, ACSM4,
NTF3, OTOF, KCTD16, ARHGAP12, NALCN, RBPMS, NRG2, BCAM, SPACA4, DIPK1C, KRT24, TRAF4, PSAP, SCP2D1, S100A9, DNAI1, PTGES, CD276, PRICKLE1, ANO4, ZFP57, ABCF3, WDPCP, FANK1, METTL21C,
ZNF585A, CYB5R2, PCCA, CACNG5, IFTAP, GRM1, REP15, SLAMF8, SSX2IP, MEMO1, CYP4F11, ZBTB49, MAIP1, BRINP2, SCNN1B, TBX22, HTR2B, AGO1, VAV1, PDZK1IP1, XYLT1, PEDS1, CRYL1, NTPCR, PAQR3,
INO80E, REN, PINK1, PANX1, EFNA4, NCR2, CCDC30, USP24, GK5, MKRN1, THUMPD2, APCDD1, ATP2B3, SPATA33, TRIML1, DYNAP, ZSCAN22, ZNF800, HPSE2, TXNDC8, GCM2, HNRNPR, RASGEF1A, SCGB1A1, PPARGC1B,
PSPC1, SLC26A8, MDH1B, PAWR, LRRC17, ANP32E, PPP2R2C, XXYLT1, KPNA7, SLC60A2, MFSD2B, SUGCT, WFDC10A, EEF1AKMT2, PDE7A, EPM2A, CYP4A22, CHAMP1, ROCK2, MRFAP1, DNMT3B, PPDPFL, FCN1, TRIM46, PPP1R14A,
KLHL2, ZSCAN20, USP19, C7orf33, OR6F1, TAS2R14, HTR1F, RIPOR3, OR5M3, TULP3, IFT54, ANXA2R, MMP16, MXD3, NAGA, PLA2G4E, PDILT, TCEAL5, WNT3A, C8orf33, CTXN2, SH3BP4, CD48, SECISBP2L, LIME1,
ABRA, C16orf86, MTA2, LRP12, UBAP2, CFAP92, ULBP2, TPM4, NLRP13, EVL, ZNF658, NRARP, LRCH2, UPK2, VPS9D1, SLC4A11, FER1L6, ANKRD52, AFF4, MPV17L, KLK11, ZNF33A, BNIPL, OCA2, MEI1,
FDFT1, TMEM61, LRP2, RAC3, FFAR2, PLPPR2, PRDM12, PCDHB8, NSUN2, CPT2, PRKAB1, ATP13A4, SYT16, SLFNL1, PSMF1, CYP2A13, PLAC9, HDDC2, MSRB1, ASF1B, NRG3, ADAMTSL1, BBX, RGS12, SP140,
EPC1, TMPRSS3, FGFBP2, CGGBP1, PTPN21, PITPNM2, NOXO1, SIAE, CLSTN3, ID4, PIRT, SH3D19, VAMP3, H3C7, STK11, RNF103, ST18, MLC1, IDNK, ACTN4, ALDH1B1, TUBA8, GLRA1, NME3, KY,
TECRL, NICN1, IL11, SYTL3, CCDC68, MPZL1, PCSK9, TMEM239, ENOX2, ATXN7L3B, ANOS1, TOMM5, TMEM225, TNRC6C, DPEP2, PMEPA1, SYN1, POLQ, CFAP69, SERPINI1, SZT2, CFAP44, ATG2A, ADGRD1, LANCL1,
TMEM14C, DCDC2B, DISP1, FCMR, CPNE1, FAM229A, C9orf43, F2RL2, FETUB, RAB29, CLC, KRTAP13-1, PTPRT, YWHAH, TBKBP1, EPS8L1, KLK6, UNC5CL, OLFML3, GLT8D2, DNASE1, PKIG, TMEM59L, NMNAT2, PSMA8,
OR6C6, TMEM158, SERPINE2, PLA2G2F, GTF2H5, AIF1L, BLID, PID1, SYNE1, FBXL3, CARMIL2, GRPR, CLDN1, DPY19L4, NPL, ERLIN2, WDTC1, KLHDC9, SLC25A27, INPP4A, ZNF69, BEX3, MYH14, GABARAPL2, BSPRY,
MAP7D2, LMCD1, OR52B2, PLIN3, RBBP9, NLGN4X, RBM20, HSD17B11, ATG101, BOLL, GPC1, ANGPTL1, UBE2Q1, PON1, KLHL36, HES7, MX2, HOXA5, SERPINB2, SLC7A2, ARSL, RASGRP1, EDRF1, LYZL4, SLC32A1,
DNAJB12, LGALS2, TEP1, NDUFAF2, PIDD1, OPCML, IL17RA, APP, HM13, ZNF444, BTBD7, LDLRAD1, TMEM204, MYLK2, PCDHGB4, KLF4, APRT, TRIM11, ADD1, SETD9, ZNF277, FAM47A, NR1I3, FAM120C, CYP2C19,
CBX1, ACTRT1, OXR1, TFDP3, AGMO, CCDC160, TCEAL8, SDHAF1, COL23A1, TMEM222, BRK1, SRPX, NDP, TSSK3, LRFN4, CDX2, STS, SERPINA1, DSC1, ENTREP3, TRIM61, TMEM236, COL4A5, VPS13B, GOLGA6B,
SARDH, FAT2, HNMT, MAMDC2, RALGPS1, RDM1, MAP3K19, SMIM13, FBXL14, SLCO2A1, COL9A3, PRODH2, ZNF169, LRRC34, ADRA1B, CNPY4, RSPH3, FGF23, TRIM39, LMBR1L, KLHL9, TMEM260, HS6ST3, GABBR2, FABP7,
LETMD1, SHC4, DCXR, CCNJL, DHRS7, HLA-DQB1, CLEC17A, DEDD, TIGD6, DMRT1, TMEM132D, IDH1, ERMARD, FAF1, ZNF586, SENP5, ABCA8, NPAS4, F11R, AWAT2, STAC, KMT5B, CGB7, NKG7, SAMD4B,
KLHL42, NET1, BTG3, ODAD3, ACSF3, CTNNA2, FZD1, LGALS14, MSRA, ABCB8, KIF2C, PABIR2, RNASE11, FLNB, CFHR1, ARMC12, TAS2R4, KIRREL3, THYN1, ATP5MC1, CYB5R3, ASB6, C1orf53, CHRNA1, KLHL40,
TBX10, SARAF, FAM76A, YAF2, LEPR, CLEC2A, TMCO4, DCX, CD79B, MAGEC3, TNNT3, CDC42EP4, SCN3B, CDC42EP3, NFYA, APEH, CCR3, LGALS7B, SLC24A3, URAD, EIF4ENIF1, CCNE1, ATXN7L1, IL15RA, FNIP2,
CLTB, ASAH2, PBK, TMEM184A, SLC6A12, EZH1, MX1, TTC23L, ZACN, GSPT2, SKIL, STK39, SYNGR2, TRIM38, LRMDA, JAM3, TAAR6, SNURF, DOCK9, UCK2, SPACA3, ACTA2, NFE2, MNX1, VPS13C,
RAP2A, AHSA1, UGT2B28, ACBD3, HBEGF, ZNF683, ABCG4, ADAM12, RWDD2A, PMM1, PIGO, CTBP2, ARMC10, OXGR1, HERC6, PLAG1, DGKE, SFXN5, TCEANC, ANKRD39, HOMEZ, PBX3, ALDH2, ZNF836, TMEM81,
HLA-F, FMO3, FBXO46, ZDHHC14, CPA3, UBTD1, PFKFB4, NWD1, TPPP2, HAO1, FAM163A, TMIGD1, SCRN3, PATE4, IL19, CKM, RBP5, KRTAP10-3, CIROZ, SYNPO2L, ARHGAP22, ME2, CYP46A1, KEAP1, PSPH,
ZNF780A, TEX46, LDLRAD3, GOLGA2, IMPG2, BDH1, JMJD7, NPPA, EPB41L1, NINJ1, ETFB, CLEC1A, ST6GAL2, ZNF672, ZNF281, DUSP22, SHISA9, NFKBIE, ZSWIM5, DAAM2, QSOX2, OR7G2, GDPD1, PLEKHB1, PDHA2,
SLC38A2, CYP2E1, APOL1, NRBP2, MC5R, MOS, S100A2, USP35, VGLL1, CDC14B, ARHGEF5, GABRE, SHH, IL17RE, CYP2C8, CEP68, CENPV, WDR38, CHKA, LHFPL1, STAG2, DUOXA2, NUTM2G, RNPEP, ART4,
SLC41A3, PDGFRA, ART3, KRTAP13-3, PTPRG, ANKRD13A, GUCD1, KRTAP10-9, ZNF787, GYPC, SPATA21, C7, TMEM201, CATSPER3, SRGAP1, EXO1, GNGT1, PACSIN3, SLC10A2, PCYT1B, LOXL4, SMTN, SAMD13, CEL, LRRC10,
DUSP18, TLE3, MANSC1, GPRC5B, CDKN1B, TUBG2, TBC1D10A, LTF, HIBADH, BRINP1, TMEM200C, SLC6A20, TWF1, CFD, PNOC, TPD52L1, COX6B2, APCS, RAB11FIP4, DAPP1, ATXN7L3, VIPR2, AKAP19, RGL3, CRP,
GKN1, GALNT11, STXBP5L, CTSH, SCEL, SLC17A7, ACACB, MORN3, FILIP1, SH3TC2, CDKN1A, CHD1L, SLC27A2, PSAPL1, CYP2B6, ZBTB37, KCNK16, TYMP, PTPRH, CPAMD8, BCL9, POLD4, SNX32, DOK6

Gene set: DU4475
Invasive Breast Carcinoma cell line (Cancer Dependency Map)
Link: https://depmap.org/portal/cell_line/ACH-000258
